Organism: Homo sapiens
Source: DSigDB
Evidence: PubChem bioassay activity

Targets (3):
- ESR1 (estrogen receptor 1): Potency 39.8107 uM
- ALDH1A1 (aldehyde dehydrogenase 1 family member A1): Potency 25.1189 uM
- PPARG (peroxisome proliferator activated receptor gamma): Potency 54.773 uM

Compound: Dioctyl phthalate
